Relations of Homo sapiens POU2F1 in MSigDB transcription factor motif sets, through Pathway Commons

POU2F1 controls expression of AAK1; ABL2; ABTB2; ACBD4; ACKR4; ACP6; ACSBG1; ACTG2; ACVR1C; ACYP2; ADAMTS19; ADAMTSL1; ADD3; ADGRL1; ADH1B; ADNP; ADNP2; ADORA1; ADORA2A; AFF3; AGBL2; AGBL4; AGRP; AHCY; AICDA.
POU2F1 controls expression of AJUBA; AK8; ALDH1A1; ALDH1A2; ALDH5A1; ALK; AMBN; AMD1; AMER1; AMIGO3; AMMECR1; ANK3; ANKRD1; ANKRD11; ANKRD17; ANKRD39; ANKS1B; ANXA2; ANXA8; AP1G1; AP1S2; AP5M1; APOBEC4; AR; ARAP2.
POU2F1 controls expression of ARF3; ARF6; ARHGAP4; ARHGAP6; ARHGEF38; ARHGEF7; ARL1; ARMC6; ARMCX4; ARMH4; ARPC5; ARPP21; ARSB; ASAH1; ASB18; ASCL3; ASIC2; ASPM; ASXL1; ATF7IP; ATM; ATOH1; ATOH7; ATP13A3; ATP13A4.
POU2F1 controls expression of ATP1B1; ATP1B2; ATP2A2; ATP2B1; ATP5MC2; ATP6V0A1; ATP6V0C; ATP8B1; ATXN7L2; BACE2; BACH2; BAMBI; BARHL2; BAZ1A; BCL11B; BCL2; BCL2L1; BCL2L2; BCL6; BCO2; BCOR; BCORP1; BDNF; BEND4; BHLHE22.
POU2F1 controls expression of BIN3; BLCAP; BLNK; BMP4; BNC2; BRD8; BRINP3; BRS3; BTBD3; BTK; BUB3; C10orf71; C11orf58; C12orf57; C1orf122; C2CD5; C2orf73; C7orf33; C8orf17; C8orf34; C8orf82; CABCOCO1; CACNA1D; CACNA2D3; CACNB3.
POU2F1 controls expression of CACNG2; CADM1; CADM2; CAMKV; CARF; CARS1; CASK; CASZ1; CBFA2T2; CCDC116; CCDC14; CCDC141; CCDC71L; CCDC80; CCDC91; CCN1; CCND1 [PMID 7559524, 10201372, 10318916, 10500157, 11243864, 11410592 and 10 more]; CD180; CD36; CD40LG; CD79B; CD86; CDC42EP3; CDCA7; CDH10.
POU2F1 controls expression of CDH13; CDH22; CDH6; CDK14; CDK2; CDK6; CDKL5; CDKN2C; CDR2L; CDX1; CDX2; CDX4; CELF2; CELF4; CEP120; CEP15; CEP41; CES5A; CETN1; CHCHD7; CHD2; CHD6; CHD9; CHML; CHMP1B.
POU2F1 controls expression of CHRDL1; CHRM1; CIAO1; CITED2; CLCA3P; CLN5; CLRN1; CLVS1; CNGB3; CNMD; CNNM4; CNOT2; CNTF; CNTLN; CNTN6; CNTNAP4; COL11A2; COL12A1; COL23A1; COL25A1; COL4A5; COL8A1; COL9A1; COLCA1; COMMD10.
POU2F1 controls expression of CPA4; CPD; CPEB4; CPNE1; CRACR2B; CREB3L1; CREB5; CREBZF; CRH; CRISP1; CRYGB; CRYZL1; CSF3; CSMD3; CSN1S1; CSNK1A1L; CSNK1E; CSNK1G1; CSRNP1; CSRNP3; CSRP3; CTAGE4; CTNND1; CTNND2; CTSK.
POU2F1 controls expression of CUX1; CX3CR1; CXADR; CXCL14; CXXC4; DAAM1; DAB1; DAPK3; DCAF17; DCANP1; DCLK1; DCN; DCTN3; DCUN1D3; DCX; DDX17; DENND1B; DGKG; DHRS4; DIP2B; DIS3L; DIXDC1; DKK1; DLC1; DLG2.
POU2F1 controls expression of DLGAP4; DLL3; DLX1; DLX2; DMC1; DMD; DMRTB1; DNAH5; DNAH7; DNAH9; DNAJA4; DNAJB8; DOC2A; DOK3; DPF3; DPH5; DPYSL2; DPYSL3; DRD3; DSCAM; DTD2; DTNA; DUSP10; DUSP6; DYNLT5.
POU2F1 controls expression of DYRK1A; DZANK1; E2F3; EAF2; EBF1; EBF2; EDA; EDN1; EGLN3; EGR2; EHF; EIF1AX; EIF3J; EIF4A1; EIF4E; ELAVL2; ELAVL4; ELK3; ELOA2; ELP4; EMILIN3; EMX2; EN1; ENPP1; ENTPD1.
POU2F1 controls expression of EP300; EPCIP; EPHB3; ERBB4; ERRFI1; ESRRA; ESRRG; ETV1; EVA1A; EVA1C; EXOC5; EYA1; FAM50A; FAM53B; FAM53C; FAM89A; FAP; FBXO11; FBXO24; FBXW7; FCHSD1; FDX2; FES; FEZF2; FGD4.
POU2F1 controls expression of FGF11; FGF12; FGF13; FGF14; FGF19; FGF20; FGFR1; FGFR2; FGFR3; FIGN; FLRT1; FLRT3; FNBP1; FNBP4; FOS; FOXB1; FOXG1; FOXK2; FOXN1; FOXN3; FOXO3; FOXP1; FOXP2; FRA10AC1; FRMD4A.
POU2F1 controls expression of FRMPD1; FSBP; FSTL5; FTHL17; FUT8; FZD2; FZD4; FZD8; GAB2; GABARAPL2; GABRB1; GABRG1; GABRQ; GADD45G; GAL3ST1; GALNT1; GALNT12; GAP43; GARRE1; GCM1; GDAP1L1; GDI1; GEMIN7; GFI1B; GFOD1.
POU2F1 controls expression of GGNBP2; GLB1L3; GLDN; GNA14; GNAL; GNAO1; GNB1L; GNB3; GPBP1; GPC3; GPC4; GPM6A; GPR119; GPR17; GPR21; GPR27; GPR4; GPR42; GPR85; GPRC5B; GRAMD1C; GRHL2; GRHL3; GRIA3; GRIK3.
POU2F1 controls expression of GRIN3A; GRM7; GRM8; GRWD1; GSC; GSX1; GUCA1A; GUCA1C; H2AC1; H2AC12; H2AC14; H2AC20; H2AC21; H2AC25; H2AC4; H2AC6; H2BC1; H2BC12; H2BC14; H2BC21; H2BC26; H2BC3; H2BC4; H3-3B; H3C2.
POU2F1 controls expression of H3C3; HABP2; HCAR2; HCAR3; HCN4; HDAC9; HEPACAM; HEPH; HEXIM1; HFM1; HIC2; HIPK1; HIVEP3; HMGB1; HMGB2; HNF1A; HNF1B; HNF4G; HNRNPA0; HNRNPH1; HNRNPK; HOATZ; HORMAD2; HOXA10; HOXA11.
POU2F1 controls expression of HOXA13; HOXA3; HOXA4; HOXA5; HOXA7; HOXB1; HOXB2; HOXB3; HOXB4; HOXB5; HOXB6; HOXB8; HOXB9; HOXC10; HOXC11; HOXC4; HOXC5; HOXC6; HOXD10; HOXD11; HOXD4; HOXD8; HOXD9; HPCAL4; HS3ST1.
POU2F1 controls expression of HS3ST4; HS6ST2; HSP90B1; HTN1; HTR4; HYPK; ID3; ID4; IFIT2; IGF1; IGF2-AS; IGFL3; IGSF21; IKZF2; IL10; IL17F; IL19; IL1RAPL1; IL21; IL6; IMMP1L; IMPG2; ING1; INPP4A; INSM1.
POU2F1 controls expression of IQCB1; IQUB; IRAK1; IRX2; IRX2-DT; IRX3; IRX4; ISL1; ITCH; ITGAL; ITM2B; ITPR3; ITPRIP; ITSN1; JAG1; JAM3; JARID2; JAZF1; JCHAIN; JKAMP; JPH1; JPH3; JUND; JUP; KANSL1L.
POU2F1 controls expression of KBTBD12; KBTBD8; KCNIP4; KCNJ13; KCNN3; KCNQ1DN; KCNQ4; KCNQ5; KCNS3; KCNT2; KCTD12; KCTD4; KCTD5; KCTD6; KDM4A; KIF13A; KIF3B; KIFAP3; KIRREL3; KIRREL3-AS3; KLF12; KLF15; KLHL1; KLHL11; KLHL13.
POU2F1 controls expression of KLHL28; KMT2C; KMT5C; KPNA3; KRT222; KRT32; KRTAP15-1; KTN1; L3HYPDH; LAMP5; LAMTOR5; LCOR; LDB2; LETM2; LGI1; LHX6; LIF; LIFR; LIG4; LIN54; LINC00052; LINC00470; LINC01138; LIPG; LIX1.
POU2F1 controls expression of LLGL2; LMNA; LMO1; LMO3; LMO4; LOX; LPL; LPP; LRCH4; LRFN5; LRMDA; LRRN1; LRRN3; LRRTM3; LRRTM4; LTBP1; LTBP2; LUC7L3; LY6G5B; LYN; MAB21L2; MAB21L3; MAF; MAGEE2; MAML3.
POU2F1 controls expression of MANF; MAP2; MAP2K6; MAP3K20; MAP4K5; MARCHF10; MARCKSL1; MARF1; MBIP; MBNL1; MBP; MCC; MCTP1; MCTS1; MECOM; MED16; MED24; MEF2C; MEIS1; MEIS2; METTL8; MGAT4C; MGAT5B; MID2; MIR17HG.
POU2F1 controls expression of MIR9-1HG; MITF; MKS1; MLIP; MMP1; MNT; MOAP1; MOXD1; MPP4; MPPED2; MRAS; MS4A7; MSI2; MT-CO1; MT-CO2; MT-ND2; MTMR11; MTRF1L; MTUS1; MYBPC1; MYF5; MYH1; MYH4; MYLK; MYO18A.
POU2F1 controls expression of MYT1; NAP1L2; NCALD; NCAM1; NCOA3; NCOA5; NDP; NDRG2; NDST1; NDST4; NDUFA4; NEDD4; NEDD9; NEIL3; NEK10; NEK7; NEO1; NEUROD2; NEUROD6; NEUROG1; NFIA; NFIB; NFIX; NFKBIA; NFYB.
POU2F1 controls expression of NHLH1; NIN; NIPBL; NKRF; NKX2-1; NKX2-2; NLK; NME3; NOL4; NOL4L; NOS1; NOS2; NOTCH1; NOTCH2; NOTCH2NLA; NPAS3; NPHP4; NPM3; NPR3; NPTX2; NPVF; NR1D1; NR2C2; NR2E1; NR2F1.
POU2F1 controls expression of NR2F2; NR6A1; NRAS; NRK; NRL; NRP1; NRP2; NRXN1; NRXN3; NSD1; NSF; NSMCE3; NTRK3; NUBPL; NUDT3; NUDT6; NUFIP2; NXPH1; NXT2; ODAPH; ODF1; OLFML3; OLIG3; OMD; OMG.
POU2F1 controls expression of OPA3; OPCML; OPN5; OR10A5; OR10J1; OR8B8; OSBPL6; OTOS; OTP; OTUD7B; OTX1; OTX2; P2RY10; PACSIN3; PAIP2; PAK6; PALMD; PALS1; PANK4; PARP8; PART1; PATZ1; PAX2; PAX6; PBX1.
POU2F1 controls expression of PCDH1; PCDH11X; PCDH11Y; PCDH20; PCDH8; PCDHGA1; PCSK2; PCYT1B; PCYT2; PDE4D; PDGFC; PDGFRA; PDGFRB; PDZRN4; PELP1; PEPD; PFKFB1; PGBD3; PHC2; PHF12; PHF6; PHKA1; PHKA2; PHLPP1; PHOX2B.
POU2F1 controls expression of PI4KB; PIAS1; PIGT; PIK3CD; PIK3R3; PIM1; PIM2; PIPOX; PITX2; PKNOX2; PKP4; PLA1A; PLAG1; PLAGL1; PLCB1; PLEC; PLEKHA6; PLEKHG2; PLEKHH3; PLPP1; PLPP7; PLPPR2; PLSCR2; PLXNA2; PMCH.
POU2F1 controls expression of PMEL; PMP22; PNMA1; POLDIP3; POLG2; POLM; POLR2A; POLR3F; POU2F3; POU3F2; POU3F4; POU4F2; PPARG; PPARGC1A; PPARGC1B; PPFIA2; PPIP5K2; PPM1E; PPP1CC; PPP1R36; PPP2CA; PPP2R2B; PPP2R3A; PPP2R3C; PPP2R5C.
POU2F1 controls expression of PPP3CB; PRDM1; PRDM10; PRDM12; PRDM2; PRDM8; PRICKLE2; PRKAG1; PRKCB; PRKG1; PRKRIP1; PRL [PMID 9722596]; PROKR2; PROM1; PRR34; PRRC2A; PRRX1; PTCHD4; PTEN; PTF1A; PTGR3; PTH2; PTHLH; PTPN1; PTPN2.
POU2F1 controls expression of PTPN22; PTPRD; PTPRG; PTPRJ; PTPRN; PURA; PYGO1; RAB10; RAB26; RAB6C; RALGPS2; RANBP3L; RANBP6; RARB; RASGEF1B; RBFOX1; RCAN1; RCAN2; RCOR1; RCOR2; RDH11; REL; RELCH; REM2; REST.
POU2F1 controls expression of RFT1; RFTN2; RGL1; RGS13; RGS3; RGS8; RHOB; RHOBTB1; RHOBTB2; RHOBTB3; RIMS2; RIT1; RMI1; RNF11; RNF148; RNF2; RNF38; ROGDI; RPA2; RPA3; RPLP0; RPP21; RPS19; RPS6KB1; RRAS.
POU2F1 controls expression of RRM2B; RTL10; RTL3; RTTN; RUNX1; RUNX1T1; RUSC1-AS1; RXFP1; SALL1; SALL3; SAT1; SATB1; SATB2; SCAF4; SCEL; SCML1; SCML4; SCN3A; SCOC; SCP2D1; SCRN1; SCUBE2; SCUBE3; SDCCAG8; SDHC.
POU2F1 controls expression of SEC22A; SEL1L3; SELENON; SEMA3A; SEMA5B; SEMA6A; SEMA6C; SEMA7A; SEPHS1; SERTAD4; SESN3; SETD2; SFRP1; SFRP2; SGCA; SH3BGRL; SH3GL3; SHOX2; SIK2; SIX1; SKIDA1; SKIL; SKP1; SLA; SLC17A6.
POU2F1 controls expression of SLC19A3; SLC1A2; SLC24A1; SLC24A3; SLC25A12; SLC25A13; SLC25A35; SLC26A7; SLC35C2; SLC38A4; SLC39A13; SLC44A1; SLC4A4; SLC6A11; SLC6A15; SLC6A5; SLC7A11; SLC9A7; SLIT3; SLITRK2; SLITRK4; SLITRK6; SMAP1; SMARCA2; SMPX.
POU2F1 controls expression of SNCAIP; SNX12; SOST; SOX12; SOX14; SOX18; SOX2; SOX3; SOX5; SP6; SPACA9; SPATA31H1; SPIB; SPRR2A; SPRR2B; SPTY2D1; SREBF2; SREK1; SRF; SRPK2; SRSF1; SRSF2; SRSF6; SRSF7; SRSF8.
POU2F1 controls expression of SSX3; SSX5; SSX7; SSX9P; ST13P4; STAC2; STAG1; STAG2; STAT4; STC1; STMN2; STOML2; STX12; SUCNR1; SUGP2; SULF2; SULT2A1; SVIL; SYNE2; SYNPR; SYT1; SYT6; SYVN1; TAAR1; TAC3.
POU2F1 controls expression of TAFA1; TAL2; TAS1R2; TAS2R13; TAS2R4; TAS2R40; TAS2R41; TBL1X; TBR1; TBX6; TBXAS1; TCEAL1; TCEAL7; TCERG1L; TCF12; TCF4; TCF7L1; TCP11L2; TDRD5; TENM1; TENT4B; TET2; TEX264; TFAP2D; TFAP4.
POU2F1 controls expression of TFIP11; TGIF1; TGM3; TGM4; THAP12; THRA; THRB; TIAL1; TLCD5; TLE3; TLK1; TLL2; TMCC1; TMEM127; TMEM131L; TMEM132E-DT; TMEM178A; TMOD2; TMOD3; TMPRSS3; TMSB4XP1; TMSB4XP4; TMSB4XP6; TMSB4XP8; TMTC2.
POU2F1 controls expression of TNFRSF13B; TNMD; TNNI3K; TOB1; TOGARAM1; TOPBP1; TP53BP1; TP53I11; TP53INP2; TPD52; TPT1P8; TRAF3; TRAF3IP2; TRDN; TRERF1; TREX2; TRPC4; TRPM1; TRPS1; TSC22D3; TSHB; TSNAX; TSPAN13; TSPAN5; TSPYL2.
POU2F1 controls expression of TTBK2; TTI2; TUBB4A; TUT1; TWIST1; TYRO3; UBAP2L; UBE2D3; UBE2K; UBE2S; UBE3A; UBE4B; UCKL1; UCMA; UNC13B; UNC45A; UPK3A; UQCC2; USP28; UTP18; VAMP2; VAMP3; VIS1; VPREB3; VPS37A.
POU2F1 controls expression of VPS45; VSNL1; VSTM2A; WDR12; WDR33; WDR47; WNT11; WNT6; WNT8B; XYLT2; YRDC; YTHDC2; YWHAB; ZBTB10; ZBTB18; ZBTB20; ZBTB32; ZBTB4; ZC3H14; ZEB1; ZEB2; ZFC3H1; ZFP36L1; ZFPM1; ZFPM2.
POU2F1 controls expression of ZFX; ZFY; ZHX1; ZHX2; ZIC1; ZIC2; ZIC3; ZIC4; ZNF148; ZNF271P; ZNF296; ZNF362; ZNF385B; ZNF407; ZNF423; ZNF428; ZNF485; ZNF521; ZNF654; ZNFX1; ZRANB1; ZSCAN20.
POU2F1 has its expression controlled by AHR; ALX1; CUX1; E2F1; FOXC1; FOXF2; FOXJ1; FOXL1; FOXO1; FOXO4; GATA1; GATA3; GFI1; GTF2A1; GTF2A2; GTF3A; HAND1; HMGA1; HNF1A; HOXA4; MAZ; MSX1; MTF1; MYOD1; NF1.
POU2F1 has its expression controlled by NFE2L1; NKX2-1; NRF1; ONECUT1; PAX4; PITX2; POU1F1; POU3F2; POU6F1; RUNX1; RUNX2; SP1; SPI1; SPZ1; TCF3; TFDP1; TRAF4; VDR; VSX1; YY1; ZIC1; ZIC3.